ZNF436 (zinc finger protein 436)
Homo sapiens, ChEA3, GTEx co-expression library

Content: the 300 genes whose expression follows the factor's most closely across GTEx samples

Co-expressed genes (300):
ASAP3, ZNF436-AS1, NFE2L2, ZBTB7C, ALDH9A1, FERMT1, RARG, PROM2, ALDH3A2, NIPAL2, PLD1, GPR87, RHOV, QSER1, PLD2, GRHL1, RAB11A, MAST4, TACSTD2, EVPL, BARX2, RAB38, IQANK1, CLCA2, ARHGEF19,
LY6D, ZNF431, TPRXL, TFAP2C, MIR205HG, SH3GL1, CARD14, ALDH3B2, CDH3, TRIM29, CAPNS2, FAM135A, PPL, C6orf132, TMEM79, RREB1, RAB25, ZNF462, GRHL2, TRIM16, SACK1H, NECTIN4, PTPN13, PTK6, CTNND1,
SEMA4B, S100A16, KLF5, TRMT44, PKP3, HES2, NMU, LAD1, PLEKHN1, ZDHHC5, RAB14, KLK11, IRF6, SOX15, SS18, KRT15, IL36R, TP63, CBR3, VANGL1, TP53AIP1, CRYBG2, GSDMC, GRHL3, ZNF185,
JUP, MAB21L4, TSHZ2, KLF8, TPRG1, PARD6G, EHF, GJB5, TFAP2A, NCCRP1, IGSF3, LYPD3, KRT5, RELCH, S100A14, BNIPL, TMEM40, EGFR, CCDC120, NECTIN1, IL20RB, CALML3, RAET1G, SPTLC1, TTLL12,
ACVR2A, CERS3, MPZL2, RAET1E, PIGN, SMAD5, EVPLL, DAPL1, NHSL3, USH1G, SCEL, S100A10, LINC00958, ENDOU, RCC2, SACK1C, CTTN, SLC25A43, LPAR6, CPNE3, EPS8L1, BDKRB2, TMEM41A, TTC22, CAPN1,
ZNF750, ARHGAP32, MORC4, SACK1B, AQP3, AMMECR1, PHACTR4, MDFI, CDCP1, A2ML1, PGLYRP3, TMEM254, TECR, EPHA2, EPHX3, PKN2, NIBAN2, PERP, CRABP2, IREB2, CWH43, SP1, SLK, CRYBG1, PTPRF,
DSC3, LRIG3, EYA2, CNOT12, ABTB3, LINC02178, SF3B3, DSG1-AS1, EPHA1, SOWAHC, SEMA3F, SPPL3, SFN, PPP1R13L, VSIG10L, GLTP, AHDC1, SULT2B1, FABP5, PRRG4, HHAT, RHBDL2, ESRP1, DSG3, RASSF10,
ZNF561, C19orf33, TMEM184A, SLC10A6, VAT1, VANGL2, RIPK4, KLK8, IRX4, OR7E91P, ERV3-1, EDAR, SPINT1, EFS, CD164L2, RAPGEFL1, KCTD3, MAL2, NIPAL1, MCC, FZD6, KCTD11, MAP4K2, PAX9, SNHG29,
ARRDC3, PKN1, DENND1A, NCK1, GPR157, SLURP1, SCRIB, SACK1F, SLC35F5, LINC02243, IPPK, GLI3, FZD10, EXOC1, TSPAN10, TMTC3, MINK1, SLC61A1, SERPINB5, TMPRSS11GP, ZNF430, FGF11, PKP1, RAB10, KDM4A,
RBBP8NL, CD9, SMAGP, SUFU, CSTA, FRRS1, EFNA4, HRNR, SYPL1, SGPL1, TMPRSS11F, HNRNPA1P33, RPL10A, SDC1, DSTNP2, PUM1, SLC39A2, ZBTB5, RPS24, BTF3, EBPL, LINC00640, TMEM168, YTHDF2, RPL7,
C15orf62, IVL, DSP, SPINK5, CYP27C1, VPS4B, GRB7, RASAL1, RPL7A, UGT1A7, TMPRSS11BNL, GIPC1, ARHGEF5, BICD2, STAP2, VPS36, TGM1, NPEPPS, LINC00887, SLC2A6, EPHB3, TRAF3IP2, ARL4D, RPL29, GSTP1,
VAV3, MAF, PGM2, WNT4, CYSRT1, ERBB2, EPHB4, MTA2, CILK1, GABRE, ADAM15, PPT2, TRPV4, STK24, HOXA1, MEAK7, NLRX1, RAET1L, PARD3, FAM110C, SACK1A, ADGRF4, ZNF117, CLINT1, CNFN
